Organism: Homo sapiens
Source: miEAA, miRTarBase mature

microRNAs (34):
hsa-miR-2116-3p, hsa-miR-7154-3p, hsa-miR-520g-3p, hsa-miR-4739, hsa-miR-6890-5p, hsa-miR-6855-5p, hsa-miR-6849-3p, hsa-let-7b-5p, hsa-miR-150-5p, hsa-miR-6778-5p, hsa-miR-193b-5p, hsa-miR-5004-5p, hsa-miR-3170, hsa-miR-4756-5p, hsa-miR-6832-5p, hsa-miR-484, hsa-miR-4264, hsa-miR-7106-5p, hsa-miR-1321, hsa-miR-6801-5p, hsa-miR-5587-5p, hsa-miR-4713-5p, hsa-miR-186-3p, hsa-miR-5681a, hsa-miR-26a-5p,
hsa-miR-532-3p, hsa-miR-622, hsa-miR-520h, hsa-miR-1226-3p, hsa-miR-1302, hsa-miR-3155a, hsa-miR-3155b, hsa-miR-4298, hsa-miR-197-3p

microRNA set: PCYT1A
